Organism: Homo sapiens
Source: ChEA3 tissue library, retina
Content: genes co-expressed with the factor in samples of this tissue

Co-expressed genes (300):
MTERF2, ZNF22, YTHDC1, KMT5B, ZNF502, WDR48, SUPT7L, ZNF512, RBM4B, DNALI1, USPL1, C2CD5, ZSCAN9, ZFP62, SF3B1, EIF4A2, CLK1, ZBED5, KIDINS220, TSTD2, ZNF189, WDR19, C9orf72, SLC25A27, LYSMD1,
CXXC4, RBM6, MAPK8, AASDH, EPM2AIP1, COMMD3, LZTFL1, ZNF84, ZKSCAN7, VPS45, ZNF10, ZBTB26, IQCB1, DCTN4, PHC1, ZNF197, EFCAB7, FAM184A, CEP15, OGA, PDIK1L, ZFP37, ZNF251, DMTF1, MARCHF8,
MATR3, MAB21L1, RNF144A, PPIEL, CCNT2, YAE1, RBM5, OSGEPL1, DCAF8, TOP2B, NR2C1, PNISR, WDCP, GTF2IP4, ING4, PAN2, TRIM24, SECISBP2, TADA1, RNF146, KDM3A, NSG2, ZNF322, KIAA0408, RSRC2,
ZSWIM5, ANKRD49, SOX2, ZNF3, CASD1, KLHL7, NREP, GTF2IP1, AP4B1, DCLK2, LRRN3, ZNF300, GPM6A, GTF2IRD2B, MTERF4, METTL3, LSM11, MEX3A, SENP7, PTPRO, RCOR3, NKAPD1, EPC2, BEND5, ZNF140,
RP11-168A11.4, CGGBP1, NSD3, CLK4, AKAP7, PURG, SATB1, SRSF5, ZNF32, ZBED8, GLCCI1, LAMTOR3, NR2E1, PUM2, BACH2, RNF38, MEAF6, DTX4, COX20, GTF2I, TIA1, TMTC4, TRMT13, CSRNP2, KDM3B,
CCNG2, TTC14, NBPF12, PCGF3, RBM8A, AGO4, PCDHB15, UBXN7, ANKRD46, HNRNPDL, RIMS3, NCAM1, REV1, RP4-635E18.9, ZBTB18, DNMT3A, PRKAR2B, TNKS, CRBN, ZNF248, H3-3A, EML1, MSL2, CETN3, RALGPS1,
CRACD, BCLAF1, DACH1, AIF1L, THAP9, SETDB1, SORCS1, GPBP1, ATXN7L3B, ANKRA2, CCDC112, RP4-665N4.4, ING3, NRCAM, HNRNPA1L2, CYP2C8, LRRTM2, ZDHHC17, BHLHE22, PPP1R21, PHF2, METTL14, HNRNPK, CREB1, RPL22,
MLLT10, ZNF879, NWD2, EPC1, AGAP4, ARGLU1, SUPT20H, SNRPGP10, RIMBP2, CNTRL, MAP4K3, ZNF488, ZNF662, ANAPC4, RASA4CP, COA5, TMEM178A, IP6K2, ZNF608, RNPC3, DYNC1I2, ZNF821, DHX9, HSF2, STOX2,
MACO1, PMS1, SMARCA5, AASDHPPT, TMEM218, ZBTB5, CCDC14, PRP4K, PRKRA, C2orf68, MEIS1, AC024937.6, ZSCAN12, CEP290, UBXN4, STON1, RPL7, DPY19L2, ZNF214, CELF2, TRIM52, FNBP1L, TMEM169, PLPPR1, AC125232.1,
VASH2, NES, ZNF454, NAA16, ZMYM5, CREBZF, SMARCAD1, MED4, GRIP1, ELMOD2, C1QTNF3-AMACR, PTPRD, FAM219B, CCDC181, GSTA4, CNOT6, RP11-96L14.8, ADGRL2, SRPK2, GDAP1, POGZ, LYSMD4, ORMDL1, GRIA2, CLASP2,
SSBP2, CUX2, ATL1, FABP7, RBBP4, PRPF39, SPAST, KANSL3, ZNF781, CLDND1, HMGN2, U2SURP, ZNF436, WDR35, STMN1, TMTC2, UHRF2, ANKZF1, RP11-213G2.3, RP5-981L23.2, ZNF318, SPIN1, ARK2C, CYP4F25P, SCRN3,
ZNF596, AKT3, TTC32, ZMAT1, ZNF354C, MRPS31, SVBP, PHF10, TRIM9, ZNF25, LANCL2, ZNF117, SLC25A36, ATAT1, RPS3A, TCAF1, LHX4, KANSL2, LMBR1L, ARMC8, EFS, JAKMIP2, RP4-777O23.3, TRA2A, MACROH2A1

Transcription factor: ZSCAN26 (zinc finger and SCAN domain containing 26)
